# TBX15 (T-box transcription factor 15)

Organism: Homo sapiens
Source: ChEA3 tissue library, colon
Content: genes co-expressed with the factor in samples of this tissue

Co-expressed genes (300):
PAQR9, RP11-404G16.2, RP11-115D7.3, OR4C46, RP11-807E13.2, RP11-93O17.2, DSCAM, GOLGA8Q, FBXO40, PRSS54, KLF17P1, RP11-375N15.1, RP11-167N4.5, OR2T3, FAM110D, OR8S1, ADIG, SPATA3, RP11-366M4.6, DUX4L46, SLC9B1P4, HMGB3P12, RP11-81A1.3, CDRT15P5, GTF3AP5,
ZNF619P1, IL3, SALL4P5, EXOC5P1, RP13-395E19.4, MTND4P1, FGF12, PAICSP1, DBIL5P2, CDC27P1, RP11-20D14.4, SPMAP2, RP11-211A18.2, RP11-702L6.1, HSFY3P, OFD1P13Y, ACTR3BP1, KCNJ18, TRPM1, AC092570.4, MYO18B, CDY18P, RP11-1148O4.1, OR4C13, RP11-206P5.2,
TRIM60, RPS3AP35, RP11-111G20.3, CICP1, RP11-154P18.2, DEFB112, FBXO39, RP11-368M16.7, RP1-69B13.2, OR5A1, PSMC1P13, RP11-348A7.1, PRAMEF5, OR52N5, TSPY11P, SPHKAP, RP11-561N12.6, CTD-2309H9.4, EIF4E2P2, CEP89, RNASEH1P2, GJA8, CCDC28A-AS1, YR211F11.2, MED6P1,
RP11-63A23.2, SRARP, PRDM14, GAPDHP50, RP11-983C2.1, AGGF1P8, GAPDHP17, SFTA3, RP11-455J15.1, ARF4P2, KASH5, ELOCP30, AADACL4, RP11-390G14.1, ICE2P2, GOLGA8IP, TMPOP1, NTMT2, GOLGA6L10, AC009518.3, DNM1P46, RP11-115A14.1, RPS3AP24, OR4B1, RP11-31K23.1,
MDGA2, RPS6P16, RP11-30P21.2, NPM1P28, FAM197Y7, OR4F17, PNLIP, KRT18P49, ESR1, HSPA8P14, RP11-213G2.5, RP11-175I17.6, OR10J4, OR3A3, RP11-1109M24.15, NLRP13, RP11-81B23.1, GPR83, PRLHR, KYNUP3, RP11-230C9.1, MTCO3P11, RPSAP24, PCDHGA8, HPRT1P1,
FAM197Y8, SCGB2A2, RP11-606P2.1, OR9G2P, KYNUP1, PRNT, C1GALT1P3, RPS2P45, OR4D5, SSMEM1, BTF3P12, RP11-290L7.5, BTF3L4P3, XRCC6P4, CTD-2535P7.2, NTF6G, RPL7L1P5, BIRC8, RP11-502M1.1, LIN28A, RP11-350G8.4, XKR5, YBX1P9, CDY22P, OR10Q1,
PIWIL3, LDHAP2, GOLGA8T, ADAM24P, ZPBP, GALP, RP11-805L22.2, RP11-74D3.2, CCDC54, MTND2P19, SLC7A14, MGAT2P1, PRPF38AP2, RP5-1068H6.1, OR4N3P, OOSP2, ZNF886P, PUDPP3, SPAG11A, PRAMEF17, MOGAT1, RP11-554D14.5, RPL7P61, LCE3D, RBM22P6,
CYP2A13, RP11-242C24.3, OFD1P11Y, OR2V1, RP11-569D9.5, CTD-2343P13.1, RP11-758I14.2, CDH7, CYP2AB1P, LRRC37A14P, RAB9AP2, ZNF568, RP11-499P1.1, FBXO48, MSRB1P1, RP11-332G1.1, SELENOV, RP11-1K3.1, OFD1P5Y, CDY2B, RP11-715F10.6, HS6ST3, DEFB127, CDY2A, SRGNP1,
RP11-614F17.1, OR2J1, AC096664.2, CTXN3, RP11-91J3.1, ZSWIM5P2, GDPD4, TMEM91, XXYAC-YM21GA2.1, RP11-536C10.10, OR52L2P, LRRC37A12P, CTA-313A17.2, PRAMEF22, RP11-692E14.1, DMRT3, ERC2, MTCO1P54, SLC22A2, CTD-2535P7.1, RAB9AP4, ANO3, CCDC169-SOHLH2, PAICSP4, OR52S1P,
CDX4, XKRYP6, CTC-421K24.1, VWA3A, CTC-512J14.5, ANKRD30A, DDX4, PGAM4P1, CICP13, AC007322.1, GSTA9P, OR4G3P, OR5M2P, HNRNPA1P63, HTR3D, CDY17P, CDY1, GLIPR1L2, SCGB1D4, RP3-340H11.2, PPIAP17, RP11-2G1.2, RP11-90P16.1, OR5BB1P, OR9R1P,
DKKL1, CDY7P, ST8SIA5, RP11-66C24.1, CGA, RP11-216N14.10, OFD1P4Y, RP11-108M12.2, IMPG2, ZNF542P, ZCCHC13, RP11-345P4.11, GNAI2P2, GHRHR, RP11-386B13.1, KCNK18, RP11-597G23.1, RP11-294C11.7, EPS15P1, RP11-453D16.1, OR56A7P, RFPL3, HNRNPA3P4, RP11-638L3.4, SYF2P1,
RP11-56H16.1, RP11-429P3.2, OR1N1, CTD-2311A18.1, SCRG1, PRAMEF27, PABPC1P6, RP11-295B17.6, MSGN1, TRIM60P13, PGLYRP4, RP11-349A22.2, RILPL1, IQCF2, POM121L4P, FEM1AP4, RP11-536C10.26, TRMT112P7, MRM3P2, RPL29P32, GOLGA6L11P, POTEC, OSBPL9P4, RP11-216P16.7, KCTD16
